microRNA set: SOX18
Species: Homo sapiens
Database: miEAA, miRTarBase mature

microRNAs (1):
- hsa-miR-335-5p
